# Havcr2 (hepatitis A virus cellular receptor 2)

Organism: Mus musculus
Source: RegNetwork

Targets (1):
- Bag6 (BCL2-associated athanogene 6)
